Gene set: CTCF
Organism: Homo sapiens
Source: Harmonizome dataset ENCODE Transcription Factor Targets (part 2 of 4)
Set type: transcription factor
Association: target gene-transcription factor associations by binding of transcription factor near transcription start site of gene
Measurement: transcription factor DNA-binding by ChIP-seq
CCCTC-binding factor (zinc finger protein). This gene is a member of the BORIS + CTCF gene family and encodes a transcriptional regulator protein with 11 highly conserved zinc finger (ZF) domains. This nuclear protein is able to use different combinations of the ZF domains to bind different DNA target sequences and proteins. Depending upon the context of the site, the protein can bind a histone acetyltransferase (HAT)-containing complex and function as a transcriptional activator or bind a histone deacetylase (HDAC)-containing complex and function as a transcriptional repressor. If the protein is bound to a transcriptional insulator element, it can block communication between enhancers and upstream promoters, thereby regulating imprinted expression. Mutations in this gene have been associated with invasive breast cancers, prostate cancers, and Wilms' tumors. Alternatively spliced transcript variants encoding different isoforms have been found for this gene. [provided by RefSeq, Jul 2010] (NCBI Entrez Gene Database, 10664)
Link: http://www.ncbi.nlm.nih.gov/gene/10664

Genes, continued:
CEP170P1, CEP19, CEP192, CEP20, CEP250, CEP290, CEP295, CEP295NL, CEP350, CEP41, CEP43, CEP44, CEP55, CEP57, CEP57L1, CEP63, CEP68, CEP70, CEP72, CEP76, CEP78, CEP83, CEP85, CEP85L, CEP89,
CEP95, CEP97, CEPT1, CER1, CERCAM, CERK, CERKL, CERS1, CERS2, CERS3, CERS4, CERS5, CERS6, CERT1, CES1, CES2, CES3, CES4A, CES5AP1, CETN1, CETN2, CETN3, CETN4P, CETP, CFAP100,
CFAP119, CFAP126, CFAP141, CFAP144, CFAP144P1, CFAP157, CFAP161, CFAP184, CFAP20, CFAP206, CFAP20DC, CFAP210, CFAP221, CFAP263, CFAP276, CFAP298, CFAP299, CFAP300, CFAP36, CFAP410, CFAP418, CFAP43, CFAP44, CFAP45, CFAP46,
CFAP47, CFAP52, CFAP53, CFAP54, CFAP57, CFAP58, CFAP61, CFAP65, CFAP68, CFAP69, CFAP70, CFAP73, CFAP74, CFAP77, CFAP90, CFAP91, CFAP92, CFAP95, CFAP96, CFAP97, CFAP97D1, CFB, CFC1, CFC1B, CFD,
CFDP1, CFH, CFHR3, CFHR4, CFHR5, CFI, CFL1, CFL1P1, CFL2, CFLAR, CFLAR-AS1, CFP, CFTR, CGAS, CGB1, CGB2, CGB3, CGB5, CGB7, CGB8, CGGBP1, CGN, CGNL1, CGREF1, CGRRF1,
CH25H, CHAC1, CHAC2, CHAD, CHADL, CHAF1A, CHAF1B, CHAMP1, CHAT, CHCHD1, CHCHD10, CHCHD2, CHCHD3, CHCHD4, CHCHD5, CHCHD6, CHCHD7, CHCT1, CHD1, CHD1L, CHD2, CHD3, CHD4, CHD5, CHD6,
CHD7, CHD8, CHD9, CHDH, CHEK1, CHEK2, CHEK2P2, CHERP, CHFR, CHGA, CHGB, CHI3L1, CHI3L2, CHIA, CHIC1, CHIC2, CHID1, CHIT1, CHKA, CHKB, CHKB-CPT1B, CHL1, CHLSN, CHM, CHML,
CHMP1A, CHMP1B, CHMP2A, CHMP2B, CHMP3, CHMP4A, CHMP4B, CHMP4C, CHMP5, CHMP6, CHMP7, CHN1, CHN2, CHORDC1, CHP1, CHP2, CHPF, CHPF2, CHPT1, CHRAC1, CHRD, CHRDL1, CHRDL2, CHRFAM7A, CHRM1,
CHRM2, CHRM3, CHRM4, CHRM5, CHRNA1, CHRNA10, CHRNA2, CHRNA3, CHRNA4, CHRNA5, CHRNA6, CHRNA7, CHRNA9, CHRNB1, CHRNB2, CHRNB3, CHRNB4, CHRND, CHRNE, CHRNG, CHST1, CHST10, CHST11, CHST12, CHST13,
CHST14, CHST15, CHST2, CHST3, CHST4, CHST5, CHST6, CHST7, CHST8, CHST9, CHSY1, CHSY3, CHTF18, CHTF8, CHTOP, CHUK, CHURC1, CHURC1-FNTB, CIAO1, CIAO2A, CIAO2B, CIAPIN1, CIART, CIB1, CIB2,
CIB3, CIB4, CIBAR1, CIBAR1-DT, CIBAR1P2, CIBAR2, CIC, CIDEA, CIDEB, CIDEC, CIDECP1, CIITA, CILK1, CILP, CILP2, CIMAP2, CIMIP1, CIMIP2A, CIMIP2B, CIMIP2C, CIMIP5, CIMIP6, CIMIP7, CINP, CIP2A,
CIPC, CIRBP, CIRBP-AS1, CIROZ, CIRSR, CISD1, CISD2, CISD3, CISH, CIT, CITED1, CITED2, CITED4, CIZ1, CKAP2, CKAP2L, CKAP4, CKAP5, CKB, CKLF, CKLF-CMTM1, CKM, CKMT1A, CKMT2, CKS1B,
CKS2, CLASP1, CLASP2, CLASRP, CLBA1, CLCA1, CLCA3P, CLCA4, CLCC1, CLCF1, CLCN1, CLCN2, CLCN3, CLCN4, CLCN5, CLCN6, CLCN7, CLCNKA, CLCNKB, CLDN1, CLDN10, CLDN11, CLDN12, CLDN14, CLDN15,
CLDN16, CLDN17, CLDN18, CLDN19, CLDN2, CLDN20, CLDN22, CLDN23, CLDN24, CLDN25, CLDN3, CLDN4, CLDN5, CLDN6, CLDN7, CLDN8, CLDN9, CLDND1, CLDND2, CLEC10A, CLEC11A, CLEC12A, CLEC12B, CLEC14A, CLEC16A,
CLEC17A, CLEC18A, CLEC18B, CLEC18C, CLEC1A, CLEC1B, CLEC2A, CLEC2B, CLEC2D, CLEC2L, CLEC3A, CLEC3B, CLEC4A, CLEC4C, CLEC4D, CLEC4F, CLEC4G, CLEC4GP1, CLEC4M, CLEC5A, CLEC6A, CLEC9A, CLECL1, CLGN, CLHC1,
CLIC1, CLIC2, CLIC3, CLIC4, CLIC5, CLIC6, CLINT1, CLIP1, CLIP2, CLIP3, CLIP4, CLK1, CLK2, CLK2P1, CLK3, CLK4, CLLU1, CLLU1-AS1, CLMB, CLMN, CLMP, CLN3, CLN5, CLN6, CLN8,
CLNK, CLNS1A, CLOCK, CLP1, CLPB, CLPP, CLPS, CLPSL2, CLPTM1, CLPTM1L, CLPX, CLRN1, CLRN1-AS1, CLRN3, CLSPN, CLSTN1, CLSTN2, CLSTN3, CLTA, CLTB, CLTC, CLTCL1, CLU, CLUH, CLUHP3,
CLUL1, CLVS1, CLVS2, CLXN, CLYBL, CMAHP, CMAS, CMBL, CMC1, CMC2, CMC4, CMIP, CMKLR1, CMKLR2, CMPK1, CMPK2, CMSS1, CMTM2, CMTM3, CMTM4, CMTM5, CMTM6, CMTM7, CMTM8, CMTR1,
CMTR2, CMYA5, CNBD2, CNBP, CNDP1, CNDP2, CNEP1R1, CNFN, CNGA1, CNGA2, CNGA3, CNGA4, CNGB1, CNGB3, CNIH1, CNIH2, CNIH3, CNIH4, CNKSR1, CNKSR2, CNKSR3, CNMD, CNN1, CNN2, CNN3,
CNNM1, CNNM2, CNNM3, CNNM4, CNOT1, CNOT10, CNOT11, CNOT2, CNOT3, CNOT4, CNOT6, CNOT6L, CNOT7, CNOT8, CNP, CNPPD1, CNPY1, CNPY2, CNPY3, CNPY4, CNR1, CNR2, CNRIP1, CNST, CNTD1,
CNTF, CNTFR, CNTLN, CNTN1, CNTN2, CNTN3, CNTN4, CNTN5, CNTN6, CNTNAP1, CNTNAP2, CNTNAP3, CNTNAP3B, CNTNAP4, CNTNAP5, CNTRL, CNTROB, COA1, COA3, COA4, COA5, COA6, COA7, COA8, COASY,
COBL, COBLL1, COCH, COG1, COG2, COG3, COG4, COG5, COG6, COG7, COG8, COIL, COL10A1, COL11A1, COL11A2, COL12A1, COL13A1, COL14A1, COL15A1, COL16A1, COL17A1, COL18A1, COL18A1-AS1, COL19A1, COL1A1,
COL1A2, COL20A1, COL21A1, COL22A1, COL23A1, COL24A1, COL25A1, COL26A1, COL27A1, COL28A1, COL2A1, COL3A1, COL4A1, COL4A2, COL4A3, COL4A4, COL4A5, COL4A6, COL5A1, COL5A2, COL5A3, COL6A1, COL6A2, COL6A3, COL6A4P1,
COL6A4P2, COL6A5, COL7A1, COL8A1, COL8A2, COL9A1, COL9A2, COL9A3, COLCA1, COLEC11, COLEC12, COLGALT1, COLGALT2, COLQ, COMMD1, COMMD10, COMMD2, COMMD3, COMMD3-BMI1, COMMD4, COMMD5, COMMD6, COMMD7, COMMD8, COMMD9,
COMP, COMT, COMTD1, COPA, COPB1, COPB2, COPE, COPG1, COPG2, COPRS, COPS2, COPS3, COPS4, COPS5, COPS6, COPS7A, COPS7B, COPS8, COPZ1, COPZ2, COQ10A, COQ10B, COQ2, COQ3, COQ4,
COQ5, COQ6, COQ7, COQ8A, COQ8B, COQ9, CORIN, CORO1A, CORO1B, CORO1C, CORO2A, CORO2B, CORO6, CORO7, CORO7-PAM16, CORT, COTL1, COX10, COX11, COX14, COX15, COX16, COX17, COX18, COX19,
COX20, COX4I1, COX4I2, COX5A, COX5B, COX6A1, COX6A2, COX6B1, COX6B2, COX6C, COX7A2, COX7A2L, COX7B, COX7C, COX8A, COX8BP, COX8C, COXFA4L3, CP, CPA1, CPA2, CPA3, CPA4, CPA5, CPA6,
CPAP, CPB2, CPD, CPE, CPEB1, CPEB2, CPEB3, CPEB4, CPED1, CPLANE1, CPLX1, CPLX2, CPLX3, CPLX4, CPM, CPN1, CPN2, CPNE1, CPNE2, CPNE3, CPNE4, CPNE5, CPNE6, CPNE7, CPNE8,
CPNE9, CPOX, CPPED1, CPQ, CPS1, CPS1-IT1, CPSF1, CPSF2, CPSF3, CPSF4, CPSF4L, CPSF6, CPSF7, CPT1A, CPT1B, CPT1C, CPT2, CPTP, CPVL, CPXM1, CPXM2, CPZ, CR1, CR1L, CR2,
CRABP1, CRABP2, CRACD, CRACDL, CRACR2A, CRACR2B, CRADD, CRAMP1, CRAT, CRB2, CRB3, CRBN, CRCP, CRCT1, CREB1, CREB3, CREB3L1, CREB3L2, CREB3L3, CREB3L4, CREB5, CREBBP, CREBL2, CREBRF, CREBZF,
CREG1, CREG2, CRELD1, CRELD2, CREM, CRH, CRHBP, CRHR1, CRHR2, CRIM1, CRIP1, CRIP2, CRIP3, CRIPAK, CRIPT, CRISP1, CRISP2, CRISPLD1, CRISPLD2, CRK, CRKL, CRLF1, CRLF2, CRLF3, CRLS1,
CRMA, CRMP1, CRNDE, CRNKL1, CROCC, CROCCP2, CROCCP3, CROT, CRPPA, CRSP8P, CRTAC1, CRTAM, CRTAP, CRTC1, CRTC2, CRTC3, CRX, CRY1, CRY2, CRYAA, CRYAB, CRYBA1, CRYBA2, CRYBA4, CRYBB1,
CRYBB2, CRYBB2P1, CRYBB3, CRYBG1, CRYBG2, CRYBG3, CRYGA, CRYGB, CRYGC, CRYGD, CRYGN, CRYGS, CRYL1, CRYM, CRYZ, CRYZL1, CS, CSAD, CSAG1, CSAG2, CSAG3, CSDC2, CSDE1, CSE1L, CSF1,
CSF1R, CSF2, CSF2RA, CSF2RB, CSF3, CSF3R, CSGALNACT1, CSGALNACT2, CSH1, CSH2, CSHL1, CSK, CSKMT, CSMD1, CSMD2, CSMD3, CSN1S2BP, CSN3, CSNK1A1, CSNK1A1P1, CSNK1D, CSNK1E, CSNK1G1, CSNK1G2, CSNK1G3,
CSNK2A1, CSNK2A2, CSNK2A3, CSNK2B, CSPG4, CSPG4P1Y, CSPG5, CSPP1, CSRNP1, CSRNP2, CSRNP3, CSRP1, CSRP2, CSRP3, CST1, CST11, CST2, CST3, CST4, CST5, CST6, CST7, CST9, CST9L, CSTA,
CSTB, CSTF1, CSTF2, CSTF2T, CSTF3, CSTL1, CSTPP1, CT45A1, CT45A2, CT45A3, CT45A5, CT45A6, CT47A7, CT47B1, CT55, CT62, CT83, CTAG1A, CTAG1B, CTAG2, CTAGE1, CTAGE10P, CTAGE11P, CTAGE4, CTAGE7P,
CTBP1, CTBP1-DT, CTBP2, CTBS, CTC1, CTCF, CTCFL, CTDNEP1, CTDP1, CTDSP1, CTDSP2, CTDSPL, CTDSPL2, CTF1, CTH, CTHRC1, CTIF, CTLA4, CTNNA1, CTNNA2, CTNNA3, CTNNAL1, CTNNB1, CTNNBIP1, CTNNBL1,
CTNND1, CTNND2, CTNS, CTPS1, CTPS2, CTR9, CTRB1, CTRB2, CTRC, CTRL, CTSA, CTSB, CTSC, CTSD, CTSF, CTSG, CTSH, CTSK, CTSL, CTSL3P, CTSO, CTSS, CTSV, CTSW, CTSZ,
CTTN, CTTNBP2, CTTNBP2NL, CTU1, CTU2, CTXN1, CTXN2, CTXN3, CUBN, CUEDC1, CUEDC2, CUL1, CUL2, CUL3, CUL4A, CUL4B, CUL5, CUL7, CUL9, CUTA, CUTC, CUX1, CUX2, CUZD1, CWC15,
CWC22, CWC25, CWC27, CWF19L1, CWF19L2, CWH43, CX3CL1, CX3CR1, CXADR, CXADRP2, CXADRP3, CXCL1, CXCL10, CXCL11, CXCL12, CXCL13, CXCL14, CXCL16, CXCL17, CXCL2, CXCL3, CXCL5, CXCL6, CXCL8, CXCL9,
CXCR1, CXCR2, CXCR2P1, CXCR3, CXCR4, CXCR5, CXCR6, CXorf38, CXorf49, CXorf49B, CXorf51A, CXorf51B, CXorf58, CXorf65, CXorf66, CXXC1, CXXC1P1, CXXC4, CXXC5, CYB561, CYB561A3, CYB561D1, CYB561D2, CYB5A, CYB5B,
CYB5D1, CYB5D2, CYB5R1, CYB5R2, CYB5R3, CYB5R4, CYB5R5, CYBA, CYBB, CYBC1, CYBRD1, CYC1, CYCS, CYCSP52, CYFIP1, CYFIP2, CYGB, CYLC1, CYLD, CYMP, CYP11A1, CYP11B1, CYP11B2, CYP17A1, CYP19A1,
CYP1A1, CYP1A2, CYP1B1, CYP20A1, CYP21A2, CYP24A1, CYP26A1, CYP26B1, CYP26C1, CYP27A1, CYP27B1, CYP27C1, CYP2A13, CYP2A6, CYP2A7, CYP2B7P, CYP2C18, CYP2C8, CYP2C9, CYP2D6, CYP2D7, CYP2E1, CYP2G1P, CYP2J2, CYP2R1,
CYP2S1, CYP2U1, CYP2W1, CYP39A1, CYP3A4, CYP3A43, CYP3A5, CYP3A7, CYP46A1, CYP4A11, CYP4A22, CYP4B1, CYP4F11, CYP4F12, CYP4F2, CYP4F22, CYP4F24P, CYP4F3, CYP4F30P, CYP4V2, CYP4X1, CYP4Z2P, CYP51A1, CYP7B1, CYP8B1,
CYREN, CYRIA, CYRIB, CYS1, CYSLTR1, CYSLTR2, CYSRT1, CYSTM1, CYTH1, CYTH2, CYTH3, CYTH4, CYTIP, CYTL1, CYTOR, CYYR1, CZIB, D21S2088E, D2HGDH, DAAM1, DAAM2, DAB1, DAB2, DAB2IP, DACH1,
DACH2, DACT1, DACT2, DACT3, DAD1, DAG1, DAGLA, DAGLB, DALRD3, DANCR, DAND5, DAO, DAOA, DAOA-AS1, DAP, DAP3, DAPK1, DAPK2, DAPK3, DAPL1, DAPP1, DARS1, DARS2, DAW1, DAXX,
DAZ1, DAZ2, DAZ3, DAZ4, DAZAP1, DAZAP2, DAZL, DBF4, DBF4B, DBH, DBI, DBIL5P, DBIL5P2, DBN1, DBNDD1, DBNDD2, DBNL, DBP, DBR1, DBT, DBX1, DBX2, DCAF10, DCAF11, DCAF12,
DCAF12L1, DCAF12L2, DCAF13, DCAF15, DCAF16, DCAF17, DCAF4, DCAF4L2, DCAF5, DCAF6, DCAF7, DCAF8, DCAF8L1, DCAF8L2, DCAKD, DCANP1, DCBLD1, DCBLD2, DCC, DCD, DCDC1, DCDC2, DCDC2B, DCHS1, DCHS2,
DCK, DCLK1, DCLK2, DCLK3, DCLRE1A, DCLRE1B, DCLRE1C, DCN, DCP1A, DCP1B, DCP2, DCPH1, DCPS, DCST1, DCST2, DCT, DCTD, DCTN1, DCTN2, DCTN3, DCTN4, DCTN5, DCTN6, DCTPP1, DCUN1D1,
DCUN1D2, DCUN1D3, DCUN1D4, DCUN1D5, DCX, DCXR, DDA1, DDAH1, DDAH2, DDB1, DDB2, DDC, DDHD1, DDHD2, DDI1, DDI2, DDIAS, DDIT3, DDIT4, DDIT4L, DDN, DDO, DDOST, DDR1, DDR2,
DDRGK1, DDT, DDTL, DDX1, DDX10, DDX11, DDX11L1, DDX11L10, DDX11L2, DDX11L9, DDX12P, DDX17, DDX18, DDX19A, DDX19B, DDX20, DDX21, DDX23, DDX24, DDX25, DDX27, DDX28, DDX31, DDX39A, DDX39B,
DDX3X, DDX3Y, DDX4, DDX41, DDX42, DDX43, DDX46, DDX47, DDX49, DDX5, DDX50, DDX51, DDX52, DDX53, DDX54, DDX55, DDX56, DDX59, DDX6, DDX60, DDX60L, DEAF1, DECR1, DECR2, DEDD,
DEDD2, DEF6, DEF8, DEFA10P, DEFA3, DEFA4, DEFA5, DEFA6, DEFB1, DEFB108B, DEFB109B, DEFB110, DEFB114, DEFB115, DEFB119, DEFB121, DEFB123, DEFB124, DEFB127, DEFB128, DEFB129, DEFB130A, DEFB131A, DEFB132, DEFB133,
DEFB134, DEFB135, DEFB136, DEFB4B, DEGS1, DEGS2, DEK, DELE1, DELEC1, DEMA1, DENND10, DENND10P1, DENND11, DENND1A, DENND1B, DENND1C, DENND2A, DENND2C, DENND2D, DENND3, DENND4A, DENND4B, DENND4C, DENND5A, DENND5B,
DENND6A, DENND6B, DENR, DEPDC1, DEPDC1B, DEPDC4, DEPDC5, DEPDC7, DEPP1, DEPTOR, DERA, DERL1, DERL2, DERL3, DES, DESI1, DESI2, DET1, DEUP1, DEXI, DFFA, DFFB, DGAT1, DGAT2, DGAT2L6,
DGCR11, DGCR2, DGCR5, DGCR6, DGCR6L, DGCR8, DGKA, DGKB, DGKD, DGKE, DGKG, DGKH, DGKI, DGKK, DGKQ, DGKZ, DGLUCY, DGUOK, DHCR24, DHCR7, DHDDS, DHDH, DHFR, DHFR2, DHH,
DHODH, DHPS, DHRS1, DHRS11, DHRS12, DHRS13, DHRS2, DHRS3, DHRS4, DHRS4-AS1, DHRS4L1, DHRS4L2, DHRS7, DHRS7B, DHRS7C, DHRS9, DHRSX, DHTKD1, DHX15, DHX16, DHX29, DHX30, DHX32, DHX33, DHX34,
DHX35, DHX36, DHX37, DHX38, DHX40, DHX57, DHX58, DHX8, DHX9, DIABLO, DIAPH1, DIAPH2, DIAPH3, DICER1, DICER1-AS1, DIDO1, DIMT1, DIO2, DIO3, DIO3OS, DIP2A, DIP2B, DIP2C, DIPK1A, DIPK1B,
DIPK1C, DIPK2A, DIPK2B, DIRAS1, DIRAS2, DIRAS3, DIRC1, DIRC3, DIS3, DIS3L, DIS3L2, DISC1, DISC2, DISP1, DISP2, DIXDC1, DKC1, DKFZP434A062, DKFZP434J0226, DKFZp451B082, DKFZP586I1420, DKK1, DKK2, DKK3, DKK4,
DKKL1, DLAT, DLC1, DLD, DLEC1, DLEU1, DLEU2, DLEU2L, DLEU7, DLG1, DLG2, DLG3, DLG4, DLG5, DLGAP1, DLGAP2, DLGAP3, DLGAP4, DLGAP5, DLK1, DLK2, DLL1, DLL3, DLL4, DLST,
DLX1, DLX2, DLX3, DLX4, DLX5, DLX6, DLX6-AS1, DMAC2, DMAC2L, DMAP1, DMBT1, DMBX1, DMC1, DMD, DMGDH, DMKN, DMP1, DMPK, DMRT1, DMRT2, DMRT3, DMRTA1, DMRTA2, DMRTB1, DMRTC1,
DMRTC1B, DMTF1, DMTN, DMWD, DMXL1, DMXL2, DNA2, DNAAF1, DNAAF11, DNAAF19, DNAAF2, DNAAF3, DNAAF4, DNAAF4-CCPG1, DNAAF5, DNAAF8, DNAAF9, DNAH1, DNAH10, DNAH11, DNAH12, DNAH14, DNAH17, DNAH2, DNAH3,
DNAH5, DNAH6, DNAH7, DNAH8, DNAH9, DNAI1, DNAI2, DNAI7, DNAJA1, DNAJA2, DNAJA3, DNAJA4, DNAJB1, DNAJB11, DNAJB12, DNAJB13, DNAJB14, DNAJB2, DNAJB3P, DNAJB4, DNAJB5, DNAJB6, DNAJB7, DNAJB8, DNAJB8-AS1,
DNAJB9, DNAJC1, DNAJC10, DNAJC11, DNAJC12, DNAJC13, DNAJC14, DNAJC15, DNAJC16, DNAJC17, DNAJC18, DNAJC19, DNAJC2, DNAJC21, DNAJC22, DNAJC24, DNAJC25, DNAJC25-GNG10, DNAJC27, DNAJC27-AS1, DNAJC28, DNAJC3, DNAJC30, DNAJC4, DNAJC5,
DNAJC5B, DNAJC6, DNAJC7, DNAJC8, DNAJC9, DNAJC9-AS1, DNAL1, DNAL4, DNALI1, DNASE1, DNASE1L1, DNASE1L2, DNASE1L3, DNASE2, DNASE2B, DND1, DNER, DNHD1, DNLZ, DNM1, DNM1L, DNM1P35, DNM1P41, DNM1P46, DNM2,
DNM3, DNM3OS, DNMBP, DNMBP-AS1, DNMT1, DNMT3A, DNMT3B, DNMT3L, DNPEP, DNPH1, DNTT, DNTTIP1, DNTTIP2, DOC2A, DOC2B, DOC2GP, DOCK1, DOCK10, DOCK11, DOCK2, DOCK3, DOCK4, DOCK5, DOCK6, DOCK7,
DOCK8, DOCK8-AS1, DOCK9, DOHH, DOK1, DOK2, DOK3, DOK4, DOK5, DOK6, DOK7, DOLK, DOLPP1, DONSON, DOP1A, DOP1B, DORIP1, DOT1L, DPAGT1, DPCD, DPEP1, DPEP3, DPF1, DPF2, DPF3,
DPH1, DPH2, DPH3, DPH3P1, DPH5, DPH6, DPH7, DPM1, DPM2, DPM3, DPP10, DPP3, DPP4, DPP6, DPP7, DPP8, DPP9, DPPA3, DPPA4, DPRX, DPRXP4, DPY19L1, DPY19L1P1, DPY19L2, DPY19L2P1,
DPY19L2P2, DPY19L2P3, DPY19L2P4, DPY19L3, DPY19L4, DPY30, DPYD, DPYS, DPYSL2, DPYSL3, DPYSL4, DPYSL5, DQX1, DR1, DRAM1, DRAM2, DRAP1, DRAXIN, DRC1, DRC10, DRC11, DRC12, DRC2, DRC3, DRC4,
DRC7, DRC8, DRC9, DRD1, DRD2, DRD3, DRD4, DRD5, DRG1, DRG2, DRGX, DRICH1, DROSHA, DRP2, DSC1, DSC2, DSC3, DSCAM, DSCAM-AS1, DSCAML1, DSCC1, DSCR10, DSCR4, DSCR8, DSCR9,
DSE, DSEL, DSG1, DSG2, DSG3, DSG4, DSN1, DSP, DSPP, DST, DSTN, DSTNP2, DSTYK, DTD1, DTD2, DTHD1, DTL, DTNA, DTNB, DTNBP1, DTWD1, DTWD2, DTX1, DTX2, DTX3,
DTX3L, DTX4, DTYMK, DUOX1, DUOX2, DUOXA1, DUOXA2, DUS1L, DUS2, DUS3L, DUS4L, DUSP1, DUSP10, DUSP11, DUSP12, DUSP13B, DUSP14, DUSP15, DUSP16, DUSP18, DUSP19, DUSP2, DUSP21, DUSP22, DUSP23,
DUSP26, DUSP28, DUSP3, DUSP4, DUSP5, DUSP5P1, DUSP6, DUSP7, DUSP8, DUSP9, DUT, DUX4L4, DUXA, DVL1, DVL2, DVL3, DXO, DYDC1, DYDC2, DYM, DYNC1H1, DYNC1I1, DYNC1I2, DYNC1LI1, DYNC1LI2,
DYNC2H1, DYNC2LI1, DYNLL1, DYNLL2, DYNLRB1, DYNLRB2, DYNLT1, DYNLT3, DYRK1A, DYRK1B, DYRK2, DYRK3, DYRK4, DYSF, DYTN, DZANK1, DZIP1, DZIP1L, DZIP3, E2F1, E2F2, E2F3, E2F4, E2F5, E2F6,
E2F7, E2F8, E4F1, EAF1, EAF2, EAPP, EARS2, EBAG9, EBF1, EBF2, EBF3, EBF4, EBI3, EBLN1, EBNA1BP2, EBP, EBPL, ECD, ECE1, ECE2, ECEL1, ECEL1P2, ECH1, ECHDC1, ECHDC2,
ECHDC3, ECHS1, ECI1, ECI2, ECM1, ECM2, ECPAS, ECRG4, ECSCR, ECSIT, ECT2, ECT2L, EDA, EDA2R, EDAR, EDARADD, EDC3, EDC4, EDDM3A, EDEM1, EDEM2, EDEM3, EDF1, EDIL3, EDN1,
EDN2, EDN3, EDNRA, EDNRB, EDRF1, EEA1, EED, EEF1A1, EEF1A2, EEF1AKMT2, EEF1AKMT3, EEF1B2, EEF1D, EEF1DP3, EEF1E1, EEF1E1-BLOC1S5, EEF1G, EEF2, EEF2K, EEF2KMT, EEFSEC, EEIG1, EEIG2, EEPD1, EFCAB10,
EFCAB11, EFCAB12, EFCAB13, EFCAB14, EFCAB3, EFCAB6, EFCAB7, EFCC1, EFEMP1, EFEMP2, EFHB, EFHC1, EFHC2, EFHD1, EFHD2, EFL1, EFNA1, EFNA2, EFNA3, EFNA4, EFNA5, EFNB1, EFNB2, EFNB3, EFR3A,
EFR3B, EFS, EFTUD2, EGF, EGFEM1P, EGFL6, EGFL7, EGFL8, EGFLAM, EGFR, EGLN1, EGLN2, EGLN3, EGOT, EGR1, EGR2, EGR3, EGR4, EHBP1, EHBP1L1, EHD1, EHD2, EHD3, EHD4, EHF,
EHHADH, EHMT1, EHMT2, EI24, EID1, EID2, EID2B, EID3, EIF1, EIF1AD, EIF1AX, EIF1AY, EIF1B, EIF2A, EIF2AK1, EIF2AK2, EIF2AK3, EIF2AK4, EIF2B1, EIF2B2, EIF2B3, EIF2B4, EIF2B5, EIF2D, EIF2S1,
EIF2S2, EIF2S3, EIF3A, EIF3B, EIF3C, EIF3CL, EIF3D, EIF3E, EIF3F, EIF3G, EIF3H, EIF3I, EIF3J, EIF3K, EIF3L, EIF3M, EIF4A1, EIF4A2, EIF4A3, EIF4B, EIF4E, EIF4E1B, EIF4E2, EIF4E3, EIF4EBP1,
EIF4EBP2, EIF4EBP3, EIF4ENIF1, EIF4G1, EIF4G2, EIF4G3, EIF4H, EIF5, EIF5A, EIF5A2, EIF5AL1, EIF5B, EIF6, ELAC1, ELAC2, ELANE, ELAPOR1, ELAPOR2, ELAVL1, ELAVL2, ELAVL3, ELAVL4, ELF1, ELF2, ELF3,
ELF4, ELF5, ELFN1, ELFN2, ELK1, ELK3, ELK4, ELL, ELL2, ELL3, ELMO1, ELMO2, ELMO3, ELMOD1, ELMOD2, ELMOD3, ELN, ELOF1, ELOVL1, ELOVL2, ELOVL3, ELOVL4, ELOVL5, ELOVL6, ELOVL7,
ELP1, ELP2, ELP3, ELP4, ELP5, ELP6, ELSPBP1, EMB, EMBP1, EMC1, EMC10, EMC2, EMC3, EMC4, EMC6, EMC7, EMC8, EMC9, EMCN, EMD, EME1, EME2, EMG1, EMID1, EMILIN1,
EMILIN2, EMILIN3, EML1, EML2, EML3, EML4, EML5, EML6, EMP1, EMP2, EMP3, EMSY, EMX1, EMX2, EMX2OS, EN1, EN2, ENAH, ENAM, ENC1, ENDOD1, ENDOG, ENDOU, ENDOV, ENG,
ENGASE, ENHO, ENKD1, ENKUR, ENO1, ENO1-AS1, ENO2, ENO3, ENO4, ENOPH1, ENOSF1, ENOX1, ENOX2, ENPEP, ENPP1, ENPP2, ENPP3, ENPP4, ENPP5, ENPP6, ENPP7, ENSA, ENTHD1, ENTPD2, ENTPD3,
ENTPD3-AS1, ENTPD4, ENTPD5, ENTPD6, ENTPD7, ENTPD8, ENTREP1, ENTREP2, ENTREP3, ENY2, EOGT, EOLA1, EOLA2, EOMES, EP300, EP400, EP400P1, EPAS1, EPB41, EPB41L1, EPB41L2, EPB41L3, EPB41L4A, EPB41L4A-AS1, EPB41L4B,
EPB41L5, EPB42, EPC1, EPC2, EPCAM, EPCIP, EPCIP-AS1, EPDR1, EPG5, EPGN, EPHA1, EPHA10, EPHA2, EPHA3, EPHA4, EPHA5, EPHA6, EPHA7, EPHB1, EPHB2, EPHB3, EPHB4, EPHB6, EPHX1, EPHX2,
EPHX3, EPHX4, EPM2A, EPM2AIP1, EPN1, EPN2, EPN3, EPO, EPOP, EPOR, EPPIN, EPPIN-WFDC6, EPPK1, EPRS1, EPS15, EPS15L1, EPS8, EPS8L1, EPS8L2, EPS8L3, EPSTI1, EPX, ERAL1, ERAP1, ERAP2,
ERAS, ERBB2, ERBB3, ERBB4, ERBIN, ERC1, ERC2, ERC2-IT1, ERCC1, ERCC2, ERCC3, ERCC4, ERCC5, ERCC6, ERCC6L, ERCC6L2, ERCC6L2-AS1, ERCC8, EREG, ERF, ERFE, ERG, ERG28, ERGIC1, ERGIC2,
ERGIC3, ERH, ERI1, ERI2, ERI3, ERICH1, ERICH2, ERICH3, ERICH4, ERICH5, ERICH6, ERICH6B, ERLEC1, ERLIN1, ERLIN2, ERMAP, ERMARD, ERMN, ERMP1, ERN1, ERO1A, ERO1B, ERP27, ERP29, ERP44,
ERRFI1, ERV3-1, ERVFRD-1, ERVK13-1, ERVMER34-1, ERVV-1, ERVV-2, ESAM, ESCO1, ESCO2, ESD, ESF1, ESM1, ESPL1, ESPN, ESPNL, ESPNP, ESR1, ESR2, ESRP1, ESRP2, ESRRA, ESRRB, ESRRG, ESS2,
ESX1, ESYT1, ESYT2, ESYT3, ETAA1, ETF1, ETFA, ETFB, ETFBKMT, ETFDH, ETFRF1, ETHE1, ETNK1, ETNK2, ETNPPL, ETS1, ETS2, ETV1, ETV2, ETV3, ETV3L, ETV4, ETV5, ETV6, ETV7,
EVA1A, EVA1B, EVA1C, EVC, EVC2, EVI2A, EVI2B, EVI5, EVI5L, EVL, EVPL, EVPLL, EVX1, EVX2, EWSAT1, EWSR1, EXD1, EXD2, EXD3, EXO1, EXO5, EXOC1, EXOC2, EXOC3, EXOC3-AS1,
EXOC3L1, EXOC3L2, EXOC3L4, EXOC4, EXOC5, EXOC6, EXOC6B, EXOC7, EXOC8, EXOG, EXOSC1, EXOSC10, EXOSC2, EXOSC3, EXOSC4, EXOSC5, EXOSC6, EXOSC7, EXOSC8, EXOSC9, EXPH5, EXT1, EXT2, EXTL1, EXTL2,
EXTL3, EYA1, EYA2, EYA3, EYA4, EZH1, EZH2, EZR, F10, F11R, F12, F13A1, F13B, F2, F2R, F2RL1, F2RL3, F3, F5, F7, F8, F8A1, F8A2, F8A3, F9,
FA2H, FAAH, FAAH2, FAAP100, FAAP20, FAAP24, FABP1, FABP12, FABP3, FABP4, FABP5, FABP5P3, FABP6, FABP7, FABP9, FADD, FADS1, FADS2, FADS3, FADS6, FAF1, FAF2, FAH, FAHD1, FAHD2A,
FAHD2B, FAIM, FAIM2, FAM106A, FAM106C, FAM107A, FAM107B, FAM110A, FAM110B, FAM110C, FAM110D, FAM111A, FAM111B, FAM114A1, FAM114A2, FAM117A, FAM117B, FAM120A, FAM120A2P, FAM120AOS, FAM120B, FAM120C, FAM124A, FAM124B, FAM131A,
FAM131B, FAM131C, FAM133A, FAM133B, FAM135A, FAM135B, FAM138B, FAM138D, FAM13A, FAM13A-AS1, FAM13B, FAM13C, FAM149A, FAM149B1, FAM151A, FAM151B, FAM153A, FAM153B, FAM153CP, FAM156A, FAM156B, FAM157A, FAM157B, FAM161A, FAM161B,
FAM162A, FAM162B, FAM163A, FAM163B, FAM167A, FAM167B, FAM168A, FAM168B, FAM169A, FAM169BP, FAM170A, FAM170B, FAM171A1, FAM171A2, FAM171B, FAM174A, FAM174B, FAM174C, FAM177A1, FAM177B, FAM178B, FAM180A, FAM180B, FAM181A, FAM181A-AS1,
FAM181B, FAM182A, FAM182B, FAM184A, FAM184B, FAM185A, FAM186A, FAM186B, FAM187B, FAM193A, FAM193B, FAM194C, FAM199X, FAM201A, FAM204A, FAM209B, FAM20A, FAM20B, FAM20C, FAM215A, FAM216A, FAM217A, FAM217B, FAM218A, FAM219A,
FAM219B, FAM220A, FAM221A, FAM221B, FAM222A, FAM222B, FAM223A, FAM223B, FAM224A, FAM224B, FAM225A, FAM225B, FAM226A, FAM226B, FAM227A, FAM227B, FAM228A, FAM228B, FAM229A, FAM229B, FAM234A, FAM234B, FAM238A, FAM238C, FAM241A,
FAM241B, FAM24A, FAM24B, FAM24B-CUZD1, FAM25A, FAM25C, FAM25G, FAM27B, FAM27C, FAM32A, FAM3A, FAM3B, FAM3C, FAM3D, FAM41C, FAM43A, FAM43B, FAM47A, FAM47B, FAM47C, FAM47E, FAM47E-STBD1, FAM50A, FAM50B, FAM53A,
FAM53B, FAM53C, FAM66A, FAM66B, FAM66C, FAM66D, FAM66E, FAM76A, FAM76B, FAM78A, FAM78B, FAM81A, FAM81B, FAM86B1, FAM86B2, FAM86C1P, FAM86C2P, FAM86DP, FAM86EP, FAM86FP, FAM86HP, FAM89A, FAM89B, FAM8A1, FAM90A1,
FAM90A10, FAM90A25P, FAM91A1, FAM99A, FAM99B, FAM9A, FAM9B, FAM9C, FAN1, FANCA, FANCB, FANCC, FANCD2, FANCD2OS, FANCE, FANCF, FANCG, FANCI, FANCL, FANCM, FANK1, FAP, FAR1, FARP1, FARP2,
FARS2, FARSA, FARSB, FAS, FAS-AS1, FASLG, FASN, FASTK, FASTKD1, FASTKD2, FASTKD3, FASTKD5, FAT1, FAT2, FAT4, FATE1, FAU, FAXC, FAXDC2, FBF1, FBH1, FBL, FBLIM1, FBLL1, FBLN1,
FBLN2, FBLN5, FBLN7, FBN1, FBN2, FBN3, FBP1, FBP2, FBRS, FBRSL1, FBXL12, FBXL13, FBXL14, FBXL15, FBXL16, FBXL17, FBXL18, FBXL19, FBXL19-AS1, FBXL2, FBXL20, FBXL21P, FBXL22, FBXL3, FBXL4,
FBXL5, FBXL6, FBXL7, FBXL8, FBXL9P, FBXO10, FBXO11, FBXO15, FBXO16, FBXO17, FBXO2, FBXO21, FBXO22, FBXO22-AS1, FBXO24, FBXO25, FBXO27, FBXO28, FBXO3, FBXO30, FBXO31, FBXO32, FBXO33, FBXO34, FBXO36, FBXO38,
FBXO39, FBXO4, FBXO40, FBXO41, FBXO42, FBXO43, FBXO44, FBXO45, FBXO46, FBXO47, FBXO48, FBXO5, FBXO6, FBXO7, FBXO8, FBXO9, FBXW10, FBXW10B, FBXW11, FBXW12, FBXW2, FBXW4, FBXW4P1, FBXW5, FBXW7,
FBXW8, FBXW9, FCAMR, FCER1G, FCER2, FCF1, FCGBP, FCGR1A, FCGR1BP, FCGR1CP, FCGR2B, FCGR2C, FCGRT, FCHO1, FCHO2, FCHSD1, FCHSD2, FCMR, FCN1, FCN3, FCRL2, FCRL3, FCRL4, FCRL5, FCRL6,
FCRLA, FCRLB, FCSK, FDFT1, FDPS, FDPSP2, FDX1, FDX2, FDXACB1, FDXR, FECH, FEM1A, FEM1B, FEM1C, FEN1, FER, FER1L4, FER1L5, FER1L6, FER1L6-AS1, FERD3L, FERMT1, FERMT2, FERMT3, FERRY3,
FES, FETUB, FEV, FEZ1, FEZ2, FEZF1, FEZF2, FFAR1, FFAR2, FFAR3, FFAR4, FGA, FGB, FGD1, FGD2, FGD3, FGD4, FGD5, FGD6, FGF1, FGF10, FGF11, FGF12, FGF13, FGF14,
FGF14-IT1, FGF16, FGF17, FGF18, FGF19, FGF2, FGF20, FGF21, FGF22, FGF23, FGF3, FGF4, FGF5, FGF6, FGF7, FGF8, FGF9, FGFBP1, FGFBP2, FGFBP3, FGFR1, FGFR1OP2, FGFR2, FGFR3, FGFR4,
FGFRL1, FGG, FGGY, FGL2, FGR, FH, FHAD1, FHDC1, FHIP1A, FHIP1B, FHIP2A, FHIP2B, FHIT, FHL1, FHL2, FHL3, FHL5, FHOD1, FHOD3, FIBCD1, FIBIN, FIBP, FICD, FIG4, FIGLA,
FIGN, FIGNL1, FIGNL2, FILIP1, FILIP1L, FIMP1, FIP1L1, FIRRM, FIS1, FITM1, FITM2, FIZ1, FJX1, FKBP10, FKBP11, FKBP14, FKBP15, FKBP1A, FKBP1A-SDCBP2, FKBP1AP1, FKBP1B, FKBP2, FKBP3, FKBP4, FKBP5
